# response to exogenous dsRNA

Organism: Bos taurus
Source: Gene Ontology annotations
Aspect: biological process
Evidence codes: IBA biological aspect of ancestor; IEA electronic annotation; ISS sequence or structural similarity

Any process that results in a change in state or activity of a cell or an organism (in terms of movement, secretion, enzyme production, gene expression, etc.) as a result of an exogenous double-stranded RNA stimulus.

Genes annotated directly (4):
- IRAK3 (interleukin 1 receptor associated kinase 3): involved in, IEA
- RIGI (RNA sensor RIG-I): involved in, IEA
- TICAM1 (TIR domain containing adaptor molecule 1): involved in, IEA; ISS
- TLR3 (toll like receptor 3): involved in, IEA

Genes annotated directly: involved in, IBA (28):
- LOC112447878 (interferon beta-3)
- IFN-TAU (interferon-tau-like)
- LOC784525 (interferon beta-2)
- IFNAA (interferon alpha-A)
- IFNAH (interferon alpha H)
- IFNAD (interferon-alpha-D)
- IFNK (interferon kappa)
- LOC781948 (interferon omega-1)
- IFNT3 (interferon tau-3)
- A0A3Q1LPD3
- IFNT2 (interferon tau)
- IFNW1 (interferon, omega 1)
- IFNB2
- IFNB1 (interferon, beta 1, fibroblast)
- LOC523509 (interferon omega-1)
- P07348
- IFNB3 (interferon, beta 3)
- LOC112445660 (interferon tau-1)
- IFNAC (IFN-alpha C)
- INFAF (interferon alpha F)
- IFN-tau-c1 (interferon tau c1)
- LOC523244 (interferon alpha-B-like)
- IFNAB (interferon-alpha-B)
- IFNAG (interferon alpha G)
- LOC618947 (interferon alpha-B-like)
- IFNE (interferon epsilon)
- LOC132345931 (interferon alpha-H-like)
- LOC783912 (interferon alpha-H)

Further genes annotated to more specific terms (8):
DHX9 PQBP1 IFIH1 STING1 MUL1 LOC100139670 ZC3HAV1 CGAS

Identifier: GO:0043330
Synonyms: response to exogenous double-stranded RNA
Parent terms: is a response to dsRNA
Child terms with annotated genes: cellular response to exogenous dsRNA (8)
